epidermal
Homo sapiens, Harmonizome dataset GeneRIF Biological Term Annotations

Set type: biological term
Association: gene-biological term associations from literature-supported statements describing functions of genes
Measurement: association by literature curation

Genes (663):
EPHB2, TLR8, SERPINB2, TNFSF10, FGFR3, BCL2, MAPK8, ASAP3, LCE3C, RELA, RYR2, PPARG, IL24, KCNQ1, MUC1, TLR2, MIF, VTN, REG3A, GRPR, PNCK, PIK3CA, YES1, MIR219A1, JAK3,
CLEC7A, STAT3, FA2H, IGF1, PTAFR, LETMD1, GRB2, PSORS4, HDAC2, IDO1, TGFA, CKAP4, ROCK1, SP1, CNR2, DEFB1, OPRD1, PSMD2, CDKN1B, DEFA1, NEK6, ARRB1, IFIH1, PPL, GNRHR,
ADAM9, ANGPTL4, EGFR, LAMA3, ITGA3, CDX2, KRT10, TNS4, CRABP1, IL1A, KAZN, PTPN2, NGFR, NUMB, PTPRA, HSP90AA1, PLSCR1, AIMP2, HLA-A, PTK2, FLT1, ESR2, TSC2, TLR4, CALML5,
IL4, TP63, AKT1, CALCA, LCN2, ACKR2, DSG2, RAC1, HMOX1, HSPA4, FCGR2A, ASPRV1, PRKD1, AR, NR3C2, TRPC6, SPRY2, GRP, SH3KBP1, CDC25A, THBD, CTNNB1, F13A1, NIPAL4, HAVCR2,
EIF3H, IL16, TACSTD2, CLDN3, FCGRT, CD44, IFNG, PTH1R, ALK, EPS15, KPNA2, PIK3C2B, SLURP1, SLC7A2, IL18, SLC27A4, PRKCZ, MIR21, GJB6, GRK2, MPO, PIK3CG, ERRFI1, BRCA1, CCR10,
POU2F3, CMA1, NRG3, CLDN4, ARAP1, KRT14, SCAMP3, PLAUR, ITGB3, FOSB, RNASE7, IQSEC1, STAT1, GJB3, PDPN, LAMP3, LOXL2, JAG1, ELANE, LEP, E2F1, DDX54, BCL3, HCP5, FBN1,
HR, IL22RA1, ERBB3, HNF1A, LRIG2, MIR133A1, FCGR3B, DEAF1, FBLIM1, ADAM10, PLD1, ANGPTL6, NRDC, STK11, CDSN, BMP4, NOS2, USP8, IGF1R, RAB5A, TP53, STAB2, ERCC1, VDR, ANOS1,
MYD88, FERMT1, CCL17, NFE2L2, JUND, HRH4, LDLR, RHBDL2, TGM3, ANKH, NTRK2, ID1, EDNRB, F10, BAIAP2, KLF4, MIR193B, CCR6, P2RX5, JUNB, S100A10, HBEGF, TMEM45A, RHBDF2, HLA-B,
EMILIN2, PRSS8, OPTN, PPHLN1, SPRY1, MUC5AC, S100A9, MYC, RNF115, LTF, IQGAP1, KMT2D, NOTCH1, PITX2, TRIP10, CXCL16, FGF2, PKM, FLI1, MIR18A, PRDX2, PTGER2, TFF3, SPINK1, SPINK9,
FURIN, PCBD1, TMEFF2, FLG, TLR10, MIR365A, KLK7, CASP8, GCHFR, LAMC2, WNT1, TGM5, ITCH, GJB4, DBI, GNL3, IL31RA, DSG1, VEGFA, F2RL1, PRDX1, BIRC5, CHMP6, TGFB2, SPP1,
MUC7, CD83, CHUK, TGFBR2, GATA3, EPHX1, TRPM1, EMP1, CDC42, LOX, UMOD, KPRP, GJB2, MSRA, EDNRA, ANXA9, KLK6, CDK2AP1, RET, EIF4E, DUSP5, ARG2, DEFA4, NOTCH2, CASP14,
TNFSF12, CLDN2, DGKD, HIF1A, PPM1A, OCLN, CASR, F3, IGFBP3, MKI67, ALOX12, TFF2, BCL2L11, STX2, BTC, ABCG2, FGF7, IVL, KLK1, PTPN11, APPL1, ITGA6, DNMT1, TGFB1, IL22,
SLC22A4, HDAC6, MIR146B, GMNN, PLCG1, SNX9, LTBP1, EPAS1, GLI2, PPP1R1B, PTTG1, CDC25B, CD151, PDE6G, ALX4, VWA2, LRIG1, MIR181C, SLC7A1, NF1, DUSP6, SLC18A3, KRT5, KDM6B, MAPK14,
CSF1, BAG1, KLRC2, NR1I2, DSG3, KITLG, FASLG, NRXN1, PCSK9, AQP3, POMC, DSP, PSPH, PLAU, SFN, MIR203A, PI4K2A, HTR2A, COL2A1, PLD2, SPINK5, FAT2, LGALS3, KRT8, STX3,
HPSE, FGFR2, FN1, MC1R, TGM2, THBS1, IL17A, UROD, TFAP2A, SPINT1, GFER, INPPL1, RHOA, MTOR, RPS6KA3, PTPRE, ROCK2, TMPRSS11D, MSRB2, PGRMC1, TLR9, GRB7, ITGAV, CYLD, MIR24-2,
EFEMP1, HOXB13, NUDT1, FLOT2, PTK2B, TGM1, SHH, MET, CAV1, KLK3, HSPA5, HGF, S100A7A, FLNA, SGPP1, SOX9, CC2D1A, IL6, CMTM8, UCHL1, P2RY2, TRPC4, FGFR1, ALOXE3, PAX6,
LRIG3, E2F7, STAT5B, RBX1, WIF1, MIR133B, STAT6, ADRA1A, PDGFRA, CREB1, NCOA3, PRKDC, FPR1, CXCL8, STAU1, CDKN2A, PTGS2, ICAM1, VIP, KRAS, KLRK1, YY1, PTGER3, TNF, LYN,
PML, DCN, SOCS1, ETS1, SFRP4, HRAS, COL7A1, CLTC, AHR, IL13, RAB31, AREG, ADAM17, PRLR, IL6ST, LPAR5, HPN, TRPV4, PSORS1C1, ANXA1, ADAM12, S100A8, CALCB, TINCR, CELF1,
MMP3, CCL5, NES, KLK14, MAPK1, TLR1, MSR1, CCL18, SLC9A3, POMP, TYR, NR0B2, ARF1, CCL27, PTPN1, GLI1, CDKN1A, PRKCA, RB1, KRT16, EPHA2, PTGDS, ACKR3, HTRA1, BTF3,
SPHK1, FAS, ZNF750, KLRD1, LILRB1, CFLAR, NEWENTRY, CD9, ATF3, AIM2, IL1R1, DUSP1, CEBPB, EGR1, MAPK3, SALL2, RYR3, MAPK13, BAIAP2L1, GAS6, PGR, MMP1, MAPK9, PADI1, NR1H3,
ELK1, KRT17, SERPINE1, CCR3, FOS, CSNK2A1, CRH, CAPN1, FABP5, ERBB2, PTPN23, ADGRE2, PTCH1, PADI3, FMOD, MIR27A, SNAI2, POFUT1, NFKB1, RHBDF1, NRG1, ECM1, TIE1, EREG, TNC,
ITGA1, CCR8, PTEN, CDKN1C, PELI1, DEFA3, CXCL9, GPER1, SLC6A4, ABL1, BAD, CANX, BGN, RHOB, CXCR4, CYP26A1, STAMBP, CSF1R, BDNF, ESR1, NOTCH3, CSPG4, EGFL7, S100A7, IL33,
GAB1, ALOX12B, PDZK1IP1, WNT5A, CD207, PADI2, CCL26, RYR1, APP, PAH, BLMH, TWIST1, GRHL2, CFL1, CBX4, FABP3, JUN, DNASE1L2, MAPK7, CDK2, GGA3, CAMP, EGF, NCR2, TERT,
ERBIN, BMP2, SPRY4, EIF2AK2, HTR1A, BSG, CASP3, CST6, ADAP1, CNR1, GPBAR1, SLC23A2, HOXA5, NTRK3, DEFB4A, ORAI1, IGFBP2, TLR7, MYO6, MIR23A, CCL20, EDN1, ITGB1, XRCC1, CCR4,
HSD11B1, MVP, CLDN1, PPARA, TLR3, PRKCE, PAX2, HMCN1, TLR6, SERPINB3, HRNR, SLC9A1, OXTR, MAP3K5, WDR5, TLR5, SNX1, FREM1, F2, F9, NOX1, CHMP3, PIK3R1, LCE3B, IL15RA,
PPARD, VPS4A, EML4, KLK5, MMP9, CCND1, HAX1, ADRB1, DEFB103A, WNT2, TNFSF11, F2R, DEFB103B, FLG2, SLC23A1, MMP2, CERS3, DICER1, CBL, RUNX1, REL, TRPV1, ARF6, GAREM1, AIRE,
PXK, CENPB, HLA-C, KRT19, ITGB4, RSPO2, TGFB3, CDH1, DNM1, GHRH, SRC, MCL1, AGTR1
